Structure: thyroid primordium
Species: Mus musculus
Database: Alliance of Genome Resources curated wild-type expression
Identifier: EMAPA:16361
Parent terms: is a foregut gland primordium
Child terms with annotated genes: thyroid primordium mesenchyme (2); thyroid primordium endoderm (4)
Aspect: anatomical structure

Genes expressed here (40):
- Bmp4 (bone morphogenetic protein 4): (TS14, RNA in situ) PMID:19393343
- Shroom3 (shroom family member 3): (TS16, knock-in reporter) PMID:26772200; (TS14, knock-in reporter) PMID:26772200; 2 more
- 4930426D05Rik (RIKEN cDNA 4930426D05 gene): (TS17, RNA in situ) PMID:21924257
- Otx2 (orthodenticle homeobox 2): (TS14, knock-in reporter) PMID:7588062
- Hs6st1 (heparan sulfate 6-O-sulfotransferase 1): (TS15, RNA in situ) PMID:15499561
- Pax8 (paired box 8): (TS14, RNA in situ) PMID:12117823; (TS17, RNA in situ) PMID:1723950; 8 more
- Rhox4b (reproductive homeobox 4B): (TS13, RNA in situ) PMID:14648851
- Slc16a2 (solute carrier family 16 (monocarboxylic acid transporters), member 2): (TS17, RNA in situ) PMID:21924257
- Dnajc17 (DnaJ heat shock protein family (Hsp40) member C17): (TS17, immunohistochemistry) PMID:20160132
- Foxa2 (forkhead box A2): (TS17, RNA in situ) PMID:8187630
- Fgf10 (fibroblast growth factor 10): (TS15, RNA in situ) PMID:15328022
- Plpp3 (phospholipid phosphatase 3): (TS14, knock-in reporter) PMID:19123136
- Spred2 (sprouty-related EVH1 domain containing 2): (TS17, knock-in reporter) PMID:20882678; (TS15, knock-in reporter) PMID:20882678
- Hes1 (hes family bHLH transcription factor 1): (TS17, immunohistochemistry) PMID:21364918; (TS15, immunohistochemistry) PMID:21364918; 1 more
- Tle2 (transducin-like enhancer of split 2): (TS17, RNA in situ) PMID:21924257
- Cdh16 (cadherin 16): (TS17, RNA in situ) PMID:22135066
- Sorbs2 (sorbin and SH3 domain containing 2): (TS17, RNA in situ) PMID:21924257
- Rai1 (retinoic acid induced 1): (TS17, knock-in reporter) PMID:15746153
- Bcl2 (B cell leukemia/lymphoma 2): (TS17, RNA in situ) PMID:21924257
- Foxe1 (forkhead box E1): (TS17, RNA in situ) PMID:9214635; (TS14, immunohistochemistry) PMID:15581879; 6 more
- Cldn3 (claudin 3): (TS17, RNA in situ) PMID:21924257
- Cdh1 (cadherin 1): (TS17, immunohistochemistry) PMID:12865344; (TS17, immunohistochemistry) PMID:21924257
- Npnt (nephronectin): (TS17, RNA in situ) PMID:21924257
- Fzd1 (frizzled class receptor 1): (TS17, RNA in situ) PMID:10559494
- Foxa1 (forkhead box A1): (TS17, RNA in situ) PMID:8187630
- Sox17 (SRY (sex determining region Y)-box 17): (TS15, immunohistochemistry) PMID:29023691
- Nkx2-3 (NK2 homeobox 3): (TS16, knock-in reporter) PMID:12141427
- Cxcl12 (C-X-C motif chemokine ligand 12): (TS17, RNA in situ) PMID:21924257
- Hhex (hematopoietically expressed homeobox): (TS13, RNA in situ) PMID:9389666; (TS15, RNA in situ) PMID:19389367; 5 more
- Epha4 (Eph receptor A4): (TS14, RNA in situ) PMID:1295734
- Nkx2-1 (NK2 homeobox 1): (TS17, immunohistochemistry) PMID:28501476; (TS17, immunohistochemistry) PMID:12865344; 26 more
- Isl1 (ISL1 transcription factor, LIM/homeodomain): (TS15, knock-in reporter) PMID:23906961; (TS15, immunohistochemistry) PMID:18985716
- Slc4a4 (solute carrier family 4 (anion exchanger), member 4): (TS17, RNA in situ) PMID:21924257
- Stc2 (stanniocalcin 2): (TS17, RNA in situ) PMID:21924257
- Cdkn1c (cyclin dependent kinase inhibitor 1C): (TS15, immunohistochemistry) PMID:21364918
- Prlr (prolactin receptor): (TS17, RNA in situ) PMID:21924257
- Arid5b (AT-rich interaction domain 5B): (TS16, RNA in situ) PMID:11404092; (TS17, RNA in situ) PMID:11404092
- Iigp1 (interferon inducible GTPase 1): (TS17, RNA in situ) PMID:21924257
- Tbx3 (T-box 3): (TS17, RNA in situ) PMID:21924257
- Nkx2-5 (NK2 homeobox 5): (TS13, RNA in situ) PMID:16418214

Further genes annotated to more specific terms (3):
- Sox9 (SRY (sex determining region Y)-box 9)
- Fgfr3 (fibroblast growth factor receptor 3)
- Tbx1 (T-box 1)
